Vigna radiata var. radiata: curated Gene Ontology annotations
Source: UniProt-GOA
Evidence codes: IDA direct assay; ISS sequence or structural similarity

peroxisomal matrix (cellular component, GO:0005782)
- P32290 (Catalase): located in, ISS

vacuolar lumen (cellular component, GO:0005775)
- INVA (Acid beta-fructofuranosidase): located in, ISS

1-aminocyclopropane-1-carboxylate synthase activity (molecular function, GO:0016847)
- VR-ACS6 (1-aminocyclopropane-1-carboxylate synthase): enables, ISS

cytokinin binding (molecular function, GO:0044373)
- CSBP (Phytohormone-binding protein CSBP): enables, IDA PMID:16998071

gibberellin binding (molecular function, GO:0010331)
- CSBP: enables, IDA PMID:25004979

lipid binding (molecular function, GO:0008289)
- P83434 (Non-specific lipid-transfer protein 1): enables, IDA PMID:15823028

trans-cinnamate 4-monooxygenase activity (molecular function, GO:0016710)
- CYP73A2 (Trans-cinnamate 4-monooxygenase): enables, ISS

defense response to Gram-positive bacterium (biological process, GO:0050830)
- P83434: involved in, IDA PMID:15350690

defense response to fungus (biological process, GO:0050832)
- P83434: involved in, IDA PMID:15350690

lipid transport (biological process, GO:0006869)
- P83434: involved in, IDA PMID:15823028
